Transcription factor: RXRB (retinoid X receptor beta)
Species: Homo sapiens
Database: ChEA3 tissue library, circulatory
Content: genes co-expressed with the factor in samples of this tissue

Co-expressed genes (300):
USP21, WBP1, INPPL1, BTBD2, PSKH1, PTOV1, LDB1, PRKCSH, MVB12A, ZNF513, ZBTB22, NUCB1, SLC25A6, AP2A2, WDR6, MAPK3, ATG9A, MLLT1, ZNF358, ZMYM3, SGSM3, MXD4, GRAMD1A, ATF6B, DYRK1B,
WDTC1, YIPF3, DNAJC4, RP11-949J7.8, HDAC7, MYL6B, ZBTB12, GORASP1, ZNF76, NISCH, CACFD1, ZNF428, CACNB3, ZBTB45, FAM89B, SIRT3, ZER1, PIP5K1C, ATAT1, TMEM129, MEN1, TBC1D9B, FAM234A, TMEM94, WDR24,
NOP53, SH3GL1, CDIPT, CTDSP1, NAXD, BCKDK, CUEDC2, TAB1, MPND, SLC35E2B, XRCC1, HSPB1, ATXN7L3, COPE, ZNF524, QARS, PGLS, ABHD17A, ZNF768, SNX17, SIX5, MAPK7, BAHD1, TMEM63B, FAAP100,
STARD3, MARK4, FHIP2B, ERF, PPP1R9B, ZFTRAF1, DDAH2, TGFB1, PYCR2, CHST14, RING1, SPPL2B, SHISA4, CARM1, SUFU, NPDC1, FBXO10, VPS26B, TRIM62, FASTK, DGCR2, PI4KB, RNPEPL1, LZTS2, POLL,
AP2A1, PIAS3, FIZ1, ANAPC2, ZFYVE19, ZSWIM8, MARVELD1, CCDC61, EVA1B, KXD1, MED16, CYTH2, MATCAP1, NAGLU, MBOAT7, PPOX, EHD2, ABHD4, VPS9D1, LEMD2, TRAF7, CPSF1, FKBP8, PACS2, EGLN2,
ARL2, STX5, NAT14, EML3, IVD, PRR14, PLD3, ZDHHC8, TSC2, CHMP6, MGAT4B, TCEA2, FBXL19, BAG6, ZFYVE1, AKAP8L, SSBP4, MAP2K2, TMEM44, TBC1D13, VILL, EPN1, SHARPIN, TSPAN9, SH2B1,
RPL18A, GGA3, ATP6AP1, ZMIZ2, NCKAP5L, WFS1, BBC3, MAN2B1, ULK1, TMEM259, CALHM2, P3H3, UNC119, CDH24, EFNA4, RPL29, BAX, SHKBP1, FSCN1, GTF2H4, CHTF8, PLD2, ZNF687, UBTD1, MINK1,
SLC39A7, CDC42EP5, MCRIP1, GNA12, MTMR9LP, MST1, PTMS, CORO1B, RAB11B, ROBO3, STX10, HSF1, TMEM150A, MGAT1, CNOT12, ZNF580, DLG4, RAB1B, DDOST, CTDNEP1, PHF23, IFT27, PHETA2, APH1A, CLPTM1,
PDLIM1, EXOC7, MEGF8, GIPC1, SGSH, HDAC10, DXO, GPR108, NATD1, RPL28, NT5DC2, CHKB, PTDSS2, SPATC1L, COASY, MFAP2, COMT, TBC1D22A, USP20, ANO8, NHLRC4, MTA1, ACTR1B, KIAA2013, CRIP2,
ZNF219, NPEPL1, MYPOP, TMEM214, FRAT1, SCRN2, SEMA4G, NECTIN2, CD99, SPIN2B, DEAF1, NME3, ZNF775, FCGRT, CRAT, PCED1A, KLHL22, HECTD3, LRRC75B, CC2D1A, MOGS, RFNG, HNRNPUL2-BSCL2, MAGED2, GLMP,
MAPK12, WIZ, OS9, OPRL1, RTL8B, FOXO4, TNFAIP1, DNM2, GPR162, IFFO1, NAA60, PCNX3, CLCN7, TRMT2A, G6PD, TBC1D17, RAB11FIP3, CLSTN1, PNPLA6, PIDD1, AC012314.1, AC012314.2, AC012314.3, AC012314.4, AC012314.5,
AC012314.6, CIC, STK16, PLXNB3, DAPK3, C16orf86, PIP4K2B, RAB13, ZDHHC1, ENTREP3, PCGF2, CHADL, RNF187, NFATC4, CDK5RAP3, CD151, ZBTB7B, DELE1, PPM1M, TMEM25, HACL2, THRA, SELENON, CTB-50L17.10, ZNF575
